Nasu-Hakola disease
Danio rerio, Alliance of Genome Resources disease annotations

A syndrome that is characterized by progressive presenile dementia and recurrent bone fractures due to polycystic osseous lesions of the lower and upper extremities that has material basis in homozygous mutation in the TYRO protein tyrosine kinase binding protein (TYROBP) gene on chromosome 19q13 or homozygous mutation in the triggering receptor expressed on myeloid cells 2 (TREM2) gene on chromosome 6p21.

Identifier: DOID:0090112
Synonyms: brain-bone-fat disease; NHD; PLO-SL; PLOSL; PLOSL1; polycystic lipomembranous osteodysplasia with sclerosing leukoencephalopathy
Parent terms: is a syndrome; is a subacute sclerosing panencephalitis; is a Polycystic Lipomembranous Osteodysplasia with Sclerosing Leukoencephaly
Evidence codes: IEA electronic annotation

Associated genes (1):
- tyrobp (transmembrane immune signaling adaptor TYROBP): implicated via orthology, IEA based on TYROBP (Hsa), Tyrobp (Mmu)
